Organism: Homo sapiens
Source: Enrichr library Rare Diseases GeneRIF ARCHS4 Predictions
Set type: genes associated with a disease
Resource: https://www.ncbi.nlm.nih.gov/gene/about-generif

Genes (200):
ABCC1, ABCD1, ABR, ACADVL, ACO2, AGPAT3, AKT1, AMPD3, ANAPC2, ANXA11, ANXA6, AP5Z1, APH1A, ARHGAP31, ARHGEF10L, ARHGEF11, ARHGEF2, ARL8A, ATP2A2, ATXN7L3, BCL3, C1QC, CAMTA2, CAPNS1, CD68,
CD81, CDC42BPB, CEBPB, CENPB, CHMP4B, CHPF2, CIC, CLCN7, CLIP2, CLPTM1, CLUH, CMTR1, CREG1, CTSB, CTSD, CTSZ, DHX58, DLST, DNM2, DOT1L, DPP7, EHBP1L1, EHD1, EHD4, EML3,
ENG, EPAS1, EPHX1, ESRRA, FAM20C, FBRS, FCGRT, FLII, FMNL3, FOSL2, FURIN, GAA, GAK, GNS, GRAMD1A, GRAMD4, GRINA, GRN, H6PD, ICAM1, IER3, INF2, INPPL1, INTS1, ISY1-RAB43,
KIF1C, KLF9, LAMB2, LAMP1, LILRB4, LRP1, MAFK, MAN2B1, MAN2C1, MAP4, MAPKAPK2, MEF2D, MFN2, MGAT1, MGLL, MINK1, MMP14, MMP19, MOGS, MPRIP, MSC, MVP, MYH9, MYO18A, MYO9B,
NACC2, NAGLU, NCOR2, NDST1, NEURL4, NFE2L1, NFKB2, NINJ1, NOP9, NUCB1, NUMA1, OGDH, OGFR, OPTN, PDE4DIP, PFKFB3, PHRF1, PIM3, PIP5K1C, PLAUR, PLEKHM2, PLXNB2, PLXND1, PML, PNPLA6,
PPARD, PPP1R12C, PPP1R9B, PRKACA, PSAP, PTPN1, PXDC1, RAB35, RAB5C, RAB7B, RALGDS, RAPGEF1, RELB, REXO1, RGL1, RNF19B, RNH1, RPTOR, SBF1, SBNO2, SCAF1, SDF4, SEC61A1, SEPTIN9, SIGLEC1,
SIRPA, SLAMF7, SLC12A4, SLC15A3, SLC38A10, SLC66A2, SNX9, SOCS3, SPHK1, SPSB1, SQOR, SQSTM1, SRC, SUPT6H, SYNPO, SZRD1, TAOK2, TBC1D2B, TBC1D9B, TESK1, TFE3, TGOLN2, TICAM1, TLN1, TMBIM1,
TMEM127, TMEM259, TMEM63B, TNIP1, TNS3, TOM1, TOM1L2, TPCN1, TRAF1, TRIP10, UNC93B1, UPF1, USF2, USP19, WDR1, WDR81, WDTC1, ZBTB47, ZC3H12A, ZC3H7B, ZDHHC5, ZMIZ2, ZNF710, ZNF865, ZSWIM8

Set: Central core disease
